Organism: Homo sapiens
Source: DIANA-TarBase v9

Targets supported by PAR-CLIP (455):
NCOA2, ATF7IP, SLC35B3, TUBA1B, PRPS1, KLHL28, SGPP2, KLHL15, ZNF652, FOXJ3, MBNL1, POLK, RERE, SERINC3, RNF44, ZFX, LIPA, HELZ, TSLIG1, RAB3IP, LONRF1, DNAJC5B, CD47, PRPF4, ATXN7L1,
GPCPD1, SNX12, CDK2, LCOR, CBFA2T3, POGLUT3, ACBD3, LNPEP, RIC1, CFL2, DHX15, PRORP, RAB5B, PRIM1, TMEM243, HSP90AA1, BAZ1A, MED23, ARRDC3, XRCC4, INTS9, TYMS, HBP1, SIAH2, TUBGCP4,
PEX13, LATS2, GTPBP4, ST8SIA4, DICER1, ACAT2, RPP14, PJA2, NKTR, KPNA6, DVL3, ZNF644, FYRD1, SLC25A3, KIF21A, EPC2, KMT2D, PISD, CASK, PRRC2C, RCOR1, BIRC6, IRF2BPL, SLC35D1, FOXO1,
RHEBL1, ZMAT3, NLK, CDC27, NUFIP2, SAP130, NIFK, MLEC, SYPL1, EPSTI1, ZBTB25, MRPS10, HNRNPA2B1, FMR1, SNX3, BSDC1, CENPU, SESN3, YTHDF3, ADO, AKAP11, CNTNAP1, GIN1, IST1, SOCS4,
USP37, LPIN1, APH1A, PSMA1, EAF1, XPO4, DGKH, FBXO45, AVL9, PIK3R1, STARD7, ZNF503, LMAN1, CBFB, ARK2N, SF3A3, GNB1, CRYZ, CRK, KIF5B, BMI1, PPP1R8, MT-ND4, ZNF367, CCT4,
FBXO21, DCAF1, ZBTB44, ARFGAP3, C11orf58, KNL1, HUWE1, PACSIN2, PITX2, PPP1R12A, ZNF549, GYG1, KANSL1, PSMB2, USP33, SEPTIN2, SUGP2, STRN3, SOX9, HBS1L, COASY, AEBP2, DGKE, UGCG, MYLIP,
HIF1A, CNST, ZC3H8, KCMF1, UBE2V2, KMT2E, MTMR12, SAP18, REL, ARID3B, ZNF548, UEVLD, C6orf120, ITSN2, STAM2, STARD4, EIF4A2, RORA, MARCHF6, SIRT7, BTF3L4, RICTOR, ZNF148, GMFB, PLRG1,
MINDY2, TJAP1, EIF3A, PCBP1, CARM1, DUSP14, SLC35E1, UTP23, NUP153, CUL5, SOCS1, BLTP1, CCNG2, DYNC1LI1, TSPYL4, SACS, NEK7, SEC31A, HAPSTR1, KSR1, SOS1, PCLAF, AGGF1, B4GALT1, H3C13,
COL19A1, UBTD2, FXR2, VCF1, DARS1, IFRD2, FH, TSC22D2, TMEM123, ASH1L, DHX35, QPRT, E2F7, QRICH1, FIGN, ATL3, SAMD8, SEC24A, MSI2, RPS6, OGFOD1, TRIM32, MNAT1, METTL21A, IDH1,
P2RY10, WASL, PAPOLA, KRAS, CANT1, TDG, CMAS, ZCCHC8, UBE2B, USP28, GNA13, HEG1, PTAR1, WASHC5, FOSL2, EIF2A, COPA, LRRC57, CNOT6, BABAM2, RPN2, PLAG1, AFF4, SLC16A9, ZFP36L1,
CCNT2, NR3C1, EIF2AK1, DESI2, TMED10, PTPRJ, WSB2, DNAL1, ZBED5, TNFSF10, MACC1, DDHD2, MIER1, SLC5A6, FSBP, PPP2R2A, EZH2, NCKAP1L, TET2, CEP112, DPY19L1, LTN1, ZBTB38, LMNB1, ZBTB34,
UBE2Q2, KDELR2, IPCEF1, BRD1, WDR26, TRPM5, CHD9, MUC6, TRAPPC13, METTL14, RNF34, ARID1A, BTBD1, CHD1, RPL35A, TRIB1, SLC26A2, ATR, MCFD2, SIAH1, GCNT2, BCL9L, STT3B, CEP350, FAM120A,
SUGT1, PHTF2, TMEM70, DCUN1D3, ZBTB33, RREB1, SGO2, MIDEAS, BCL11A, LCORL, FAM91A1, ZNF121, STRN, LARS1, POMP, ZNF493, SPATA13, CPEB2, SLC5A3, LIN7A, NOP10, PDK3, MAP7D1, BACH1, PEG10,
AFF1, NFATC2IP, MED4, GCC2, SESN1, DDI2, RHBDF2, CACUL1, ZNF224, ZC3H12C, WSB1, SGO1, UBE4A, TCF4, IFIT5, ARL10, FAR1, IARS2, FLVCR1, FBXO46, RC3H2, KCTD3, JMJD1C, SMAD3, G3BP2,
EIF3M, MARCHF5, MTPN, MTA3, NFKBIA, ARV1, DRAM2, UBN2, MDM2, UBXN2B, GOPC, RNGTT, ROCK2, PPP4R3A, FER, CTNND1, FOXN2, ACTBL2, UBE3A, NAP1L5, LDLR, ZSCAN29, SFXN1, PIWIL1, ZBTB10,
PRAG1, PPTC7, TMEM168, ATF2, RPP30, HOOK3, YTHDC2, UMAD1, TMED7, LAMP3, ZBED4, CELF2, AGO4, LGALS8, MRPS22, RHOBTB3, NIPBL, ATXN1, ZCCHC2, GTF3C3, PDE7A, TCL1A, GFPT1, SLC38A1, BRD3,
AXIN1, TP53INP2, LMTK2, CUX1, HSPE1, IKBKB, SOAT1, MDN1, ARHGEF11, PIAS1, ASAH1, GNA12, GALNT1, EEA1, VASH2, GOSR1, PARP16, ZNF706, ZBTB20, NUDT21, TBL1XR1, TICRR, ZBED3, SEC62, IL6ST,
BPNT2, TIGAR, FBRS, FAM135A, IPO7, SQSTM1, C5orf15, OSBPL9, SSH2, DYNLL2, RNF111, KCTD10, PPP2R5C, CHMP3, RPS23, NFAT5, XPO1, IRF4, TCF12, IL2RG, NUP98, SMG1, SUPT16H, FNDC3B, IPO8,
DIPK2A, ANKRD40, MTO1, GLCCI1, SRSF7

microRNA: hsa-miR-4517
